# digestive gland (part 1 of 2)

Organism: Homo sapiens
Source: TISSUES (Jensen lab), knowledge channel; confidence from 1 to 5
Aspect: BrendaTissueOBO

A gland, such as the liver or pancreas, that secretes into the alimentary canal substances necessary for digestion.

Genes annotated directly: confidence 4, UniProtKB-RC (5383):
SPATA20, SYMPK, PPP3CA, ARVCF, IDNK, DUS1L, ZNF669, FAHD1, ADH1B, APCS, PLGLB1, SCAF4, NCOA3, COQ3, OLFML1, SLC44A2, CD274, RBM4, ECE1, NDUFS1, SRRM2, BLVRA, MED17, DNAJA2, UBA1,
DDX3X, CRYM, CLCC1, TAX1BP1, UVSSA, DES, SLC25A11, CNST, PRCP, EIF3G, CMYA5, SNRNP70, SOX6, EZH1, AGT, RYR1, AMOTL2, ACBD4, RAB17, TCEA1, ITM2A, SMARCAD1, VPS50, MET, NUCKS1,
ETFB, DOCK9, BOP1, LAMTOR1, FABP1, SIGLEC15, DGCR8, MIGA1, TMOD3, ABHD2, DAG1, SFPQ, FGFBP2, COPE, ALDH8A1, HPX, APOA4, PPP6C, OSBPL6, PIK3CG, ZNF462, HBD, PPIP5K2, LGR4, SSR3,
BNIP2, HYCC2, TP53BP1, RASA4, ACSL1, GRB14, PPIL4, LIMA1, CEP170B, NDUFA5, FDX2, ARFIP2, DST, ATRX, MAPK1, MNT, DBNDD1, APEX1, CYP4V2, SDC2, NR1I3, GYPA, HARBI1, OSBPL5, PPP1R3B,
SLC25A47, CDK12, F2RL1, TTC21A, OSBPL7, PITPNM2, ADRM1, PLEKHG3, CD44, NDUFB5, BCL7A, EIF2AK2, CARD19, AHCTF1, CSE1L, PLCH2, RPS6KA1, GALK1, BCL2L14, FUNDC2, HMGB1, GNPNAT1, DMRTC1, NRDC, GTF3C1,
SETD1A, YRDC, PPARGC1A, SFXN1, TBC1D5, ARPC1A, FTH1, CFL2, ITIH2, HEXIM2, PTPA, PKNOX1, SNX6, TMEM94, UBE2I, DZIP3, DEFA1B, ARHGEF11, SRP9, ANKS1A, NFIA, UNKL, BCLAF1, OSTM1, MGST3,
NADK2, XRN2, RPL4, ZBTB20, RMDN1, ARPC2, UGT1A8, ZHX3, PTGDS, HPS5, ENO3, ATP5PB, ZPR1, NUP93, PHYKPL, GNAI2, H1-10, C4orf46, AIMP1, MARCO, HSP90B1, NOTCH2NLA, EIF5B, GBGT1, CRYAB,
SLC39A14, MAP1B, HEBP2, UBP1, MRPS12, ACOT13, MCM3, SACK1G, CD4, ECHS1, ATG16L2, NBAS, MSR1, ATP7A, HDHD3, DHX34, MYL4, CDH6, BLVRB, LBR, DENND5B, AOX1, RUVBL2, DHX9, NUP133,
ERP44, TAB3, MTTP, TF, LRRC37B, USP42, VASN, ANGPT1, USP16, IRAG1, SYNCRIP, RAD23B, PIK3AP1, GPHN, SDHB, HM13, AGA, PDGFB, DDI2, LTBP3, ARPC1B, TCF21, EEF2K, TESK2, ZSWIM8,
NTN1, PIK3C2G, ZBTB7A, RTKN, C6orf120, CLRN3, GLP1R, PSMC5, LAMTOR5, PLOD3, FBXL20, CLINT1, MYO1C, PDZRN4, ACTR1A, SERPINA10, KCNK17, BMPR2, WBP1, RAB14, PRKAG2, MMP19, COPS8, FAM110B, SBDS,
CLASP1, H3BQ75_HUMAN, EPB41L1, CFHR1, KCNMB1, IL7, MAP2K2, LRWD1, MYSM1, APTX, ABCB10, TAB2, SNRPE, CTNNA3, SLC7A6OS, CEP192, S100A14, MAD1L1, DCAF10, IL1R1, P2RX4, SEPHS1, RPL23, UBE2E2, CFHR5,
EZH2, GALNT2, BCL2L12, PSME1, PSMB5, CCL14, AZI2, TEX264, LZIC, BCKDHB, ARMC10, CHMP2A, ZKSCAN1, HECTD4, H4C9, GGT5, SPTBN1, PDPK1, RBM14, ABCC5, GALM, ACAD10, DAGLB, GABARAPL2, PYGO2,
HNRNPAB, SLC25A3, ARHGAP21, CDK9, LARP1, DNAAF5, ANXA2, BLTP1, PAK2, PURB, NELFE, NDUFS3, SEPSECS, DEFA1, MGAT5, CALR3, NPIPB3, CD46, ARFGAP1, RPAP1, NAA16, TOM1L2, TLN2, FOLR3, LY96,
DVL3, PDX1, EEFSEC, NDUFS6, GIGYF2, LEAP2, ENTPD8, EIF3F, P4HB, CP, HSD11B1, GNA15, IL2RG, ZNF638, F7, ANKRD49, TAF10, CHCHD3, SCARB2, ALDH6A1, HP1BP3, NOP14, DPYS, EEA1, PSMA1,
IFI27L2, RASIP1, ATF2, SLC25A1, HK3, DNASE1L3, GJB5, NUP210, TFE3, CYP1A2, HABP4, LARP4B, CCS, TAF15, PZP, TREX1, SMARCD2, ALDH4A1, CELA3A, UGT2B4, BSCL2, RANBP1, RIF1, HGF, ARL3,
AP2A1, PLEKHA5, SNTB1, ACOX3, EIF4G2, AGFG1, MPHOSPH8, PPP6R2, REXO2, EED, ATL2, DBR1, MT1A, CYP2E1, XRCC6, NKX2-3, SLC25A6, HIBCH, CCM2, GAPDH, MAT1A, ABL1, NDUFAF7, NUDC, GJB1,
MST1, QSOX2, EIF3A, PTER, RNASE1, METAP1, LAMTOR2, PARVA, YEATS2, POMT1, ABHD14B, MIPEP, CARD10, GATM, SNX30, SNRPF, THEM6, GOLGA5, FRMD6, SMARCC1, MSLN, SIPA1L1, GIMAP5, SMAP2, COQ5,
FAM169A, STOM, PRR5, RXRB, KRT14, CPB1, SCARF2, ADI1, TMEM11, CHID1, FES, ABCD3, ARID4A, SH3RF1, FASTKD2, PARP8, SLC43A1, TUFM, ASPHD1, UBXN2B, PPID, DDB1, NOTUM, GPER1, GAMT,
PSMD7, ATP6AP1, RIC8A, TRMT11, ANKHD1, NUB1, KRT5, ATP5MG, MAP3K8, SPTA1, PIGT, LGMN, AHSG, LSR, IFIH1, USP10, TNS1, PCNA, CLMN, UBE2O, RAF1, SLC4A2, DYRK1B, EEF1D, NEK7,
SRC, MAOA, TRIQK, MMP15, CAMLG, BCHE, CCDC61, AK2, UTRN, TP53I11, LLGL2, RAC1, PFKFB2, KIF21A, U2SURP, SOD2, SLX4, UBC, PSMD9, RTN4, PAH, NAGK, NPM1, ELP1, GLUD1,
SLC9A6, HSPB1, USB1, SLC9A9, FERRY3, CHD3, ACOX2, DPEP1, ANKRD54, LDHA, AP2B1, WBP11, ELFN1, CSNK1D, C8orf44, CD82, TBC1D10C, CDK5RAP3, RGL3, MLEC, PKD2, FARP1, STAM, LAMP1, CFHR3,
ARAP1, GZMA, CC2D1A, RPS12, NIPSNAP3A, DENND2A, DNAJB12, UGT1A3, C5orf63, RAB3IP, WIPF1, CD2BP2, EPB41L5, RB1, PCM1, EPS8L2, FBXO27, MTUS1, HCST, ABCA10, CEBPA, MPP3, AADAT, EIF4G3, ACADSB,
ATP6V0A1, MRPL10, DENND4B, SDSL, NCOA7, BRD7, PRKAB1, SUGT1, KANSL2, RPL6, ANKRD17, F11R, CAP2, MPND, RGN, CDH2, HTT, NEK10, ZNF569, CYP2J2, YKT6, ARG1, PRR12, CSDE1, UQCRB,
CAMK2D, CDC5L, SPCS3, RALGAPA1, ACSM3, PRP4K, NDUFAF1, WDR46, AKAP9, MST1L, RFC1, RETREG2, NADK, FKBP9, GPR171, RMDN2, ECH1, ALKBH7, PHF10, OIT3, HMGCR, ASAP3, SDE2, CPPED1, SEPTIN2,
VPS26B, PSMC3, IGF2R, FAF1, SLC19A1, FMO1, FBXO9, VCP, TAF6, PTHLH, ZNF362, ARFGAP2, RAD23A, ASPN, ST13, TBC1D4, NCBP1, PFKFB1, WRAP53, FGFR4, IYD, PPFIBP2, CHM, PTPN11, GPX3,
KNOP1, SUCLG2, NTHL1, VDAC1, TEC, RAP1GAP2, DDX17, STAM2, ARHGDIA, CALML5, ARHGEF26, TRIAP1, P2RY4, TDO2, VCL, NDUFAF5, ALDH7A1, SLC27A6, RPS4X, KRT13, HERPUD1, TRPM7, LTBP4, SLCO4A1, ABLIM3,
PPME1, GUK1, UBA2, TBL1X, HIRIP3, SKP2, HDGFL2, CACYBP, IKBKB, FAM3C, PEX5L, CARHSP1, POLRMT, RCN1, DBNL, C11orf52, SUGP1, RBBP9, GOT1, APOBR, VAPA, RPS6KA3, SRSF6, SORL1, KLF11,
YAP1, PDE8A, DCN, NBN, GCHFR, NR2F6, MYOT, C8G, CDHR2, MAPK14, AP1B1, GOLPH3, TUT7, HMGB2, SLC39A5, TRMT1L, SQOR, DNAJC3, PLCL2, MMAB, ZC3H13, IFNW1, PHF14, SRF, TCF25,
IMMT, SAP30BP, SERPINA3, EPHA2, FBL, NAIF1, DPY30, STAMBPL1, TRIP12, EML4, ALAD, AHNAK, TRADD, PRDX1, STAT3, ECM1, STAB2, RAB8A, YTHDC1, HMGCL, UBE2E3, CCDC107, GPR160, PDCD5, CBX3,
ACSL5, GP2, TPD52, NACA2, ENPEP, PLIN1, SSBP1, PLEC, AMY2B, IL16, AK1, IAH1, SBF1, UBE4B, ZC3H11A, EPN1, CAD, HMGCS2, CELA2A, AEBP1, CIRBP, EFEMP2, FGL1, COL1A1, CBX8,
H4C5, CCDC90B, FXYD2, SNAP47, DDX56, SHB, GOLM1, SNX16, GBP7, FUOM, MFGE8, EIF4B, CSTB, KDM5A, KRT10, PRCC, RRAS2, GBE1, CALR, CRYZ, APC, PUF60, STMN2, CCL19, SF3B1,
SCRIB, POLR2A, GSR, CPSF2, HSPH1, MYO9A, TAB1, PTPN13, GNG12, XPC, PLS1, RPL7A, RFC5, RUVBL1, PLEKHH3, CAVIN1, CNOT10, VAV2, NUP214, TBX3, TNS2, KLF6, SNIP1, TLR8, SGTA,
SC5D, TNRC6C, SPNS1, ATP8B1, NAB1, ANP32A, POU2F1, APOC4, PTPRCAP, KCTD20, PPP1R12A, SST, SMG5, TNRC6B, SDHC, TLR3, HAL, GPX2, ABI3, TMEM87A, RBMX2, COBLL1, RFFL, EVI2A, CSRP1,
KRT9, PABPN1, WWC3, PPBP, CDK7, CPT2, SLC11A2, TMPRSS4, SERPINF1, ATP11B, TNS3, BCKDHA, TACC1, HSPA4, TLN1, PRKAR1B, SDHAF3, NGFR, ZNF655, XDH, LAMB2, CDHR5, PLIN5, DGAT1, C2CD5,
LIN52, CD180, PDHB, RPSA, SGCB, TMEM105, TMEM106B, HNRNPC, HELZ2, TAOK2, CYB561D1, EIF2S1, WDR77, GATD3, TGS1, ELAC2, PDS5B, IDUA, MCAM, ZNF335, DNAJC6, GPR137, HLA-DRB5, EFEMP1, ZNF148,
LTF, ENTREP3, SLC30A8, PRPF8, NOC2L, KIF16B, KIF1A, UVRAG, EPHB4, SRPRB, NDUFAF3, NR1I2, ANO6, AIF1, AK4, DHTKD1, DPYD, CDV3, SLC25A4, C1RL, MPI, RAI14, ZFP36, DDX24, KDM4C,
STRN, PI4K2A, ISCU, PSMA4, CCNO, KDM1A, MYL12A, NDE1, EHD4, PPP2R1A, PEX2, TMX4, HARS1, NKX2-5, AHSA1, MCFD2, HPN, SHROOM2, MAP7, SULT1A4, CLIP1, NAXE, DCAF8, BST2, SEC61B,
DPP7, RBM26, SCGB1A1, MACF1, PKLR, FOXJ3, MFN1, UGT2A3, APOL2, PLIN4, ATMIN, KIAA0319L, SDAD1, LIG3, EIF3H, ITIH4, NUP98, USP11, EIF3D, TM9SF3, SAMD4B, PKP2, ERGIC3, SGCD, MTR,
PTPRN2, ARID1A, VPS45, AASDHPPT, HSPA8, HRNR, SMIM1, HSD17B7, SIRT6, CA1, MLH1, PRPF39, CAMK2B, KIF4A, YY1, ATG2B, SPAST, EHD1, MSRB2, RHBG, COIL, ANPEP, NELFA, MT1X, STX5,
NUP35, GTF2I, TMEM184B, PLPP5, DDAH1, SMC5, ASPSCR1, ORMDL2, PDAP1, UNC13B, KLF9, ITPR1, DLC1, ARF1, PTGR2, CDK13, UQCRH, PTPN18, RRBP1, MEA1, FTL, ACOT4, TPM4, POLDIP3, NAT2,
ERGIC1, NAA38, HELQ, NIPA2, ORC3, H4C3, NR1D1, PNLIP, DIAPH1, RASD1, PACSIN2, ZNF200, GORASP1, IGSF9, B5MC82_HUMAN, HNMT, PALMD, ACTN4, AK3, FASN, EAPP, A1BG, FGA, SMN1, ECI1,
P2RX7, PRKCB, TRAPPC10, ZNF235, CDC20, NAXD, PID1, OSR1, EXPH5, CES3, ANP32B, CAMKK2, ABLIM1, A1CF, TBC1D24, CSNK1E, CLIC4, CYSLTR1, F8WBD0_HUMAN, CTRL, RPA3, ACACB, IDH1, ATG4B, GCG,
SKAP2, MELTF, ACSF2, LEPR, UBAP1, AK5, PRDX3, TFIP11, TRAPPC3, ENSA, ZNF24, LRP1, PSAP, CHST13, MPST, INHBC, CTSW, OXR1, MVP, PLA2G4C, PTGES3, CREBZF, DTNBP1, NUP62, EHBP1L1,
BCL9L, COPS5, TATDN1, SPRED3, MKRN2, SRP19, FGL2, CNKSR2, PPP1R13B, PCTP, SLC22A11, CEACAM6, SLC25A45, SAP130, NF1, GPX4, ALYREF, TMEM205, TOMM70, MTFP1, SEC23IP, AP1AR, SIK2, RFX7, ISOC2,
CKAP5, SCAMP2, GNL3, ARRDC1, NAGS, TOMM22, CAPNS1, EFTUD2, ATXN1L, RAB11A, RPL12, HPCAL1, PPP1R15B, CCDC88A, NT5E, CHCHD4, TNFAIP3, DHX8, CLPP, SSRP1, POLR1B, IRF2BPL, CMTM3, PSMA6, CCDC22,
CDK11B, TRIM28, NIPSNAP1, KMT2A, CLPB, CPNE3, RPL22L1, AKR7A2, TPGS2, RABL3, GGPS1, H3-3B, PGK1, SELENBP1, ACYP2, TSLIG3A, EPDR1, PARP15, UPB1, ATP5PO, CRB3, RBP7, PDLIM7, CTSS, CRP,
LMO7, ADSS1, FKBP5, SCARF1, CLDN14, CD247, HS3ST3B1, MRTFB, ZNF827, NDRG1, CCL21, MTF1, SLC38A4, ACE2, CRTC1, NME2, VTI1B, RBM6, NUDT21, GP1BB, OS9, FMOD, GNAS, TOM1, SERINC3,
TBC1D22A, STIM2, ACTN1, RRAGC, SLC25A39, DLAT, COX7A2, CCT2, GSTA2, SAMD1, STIM1, SMARCA2, ANG, CCT7, BAG2, H2BC18, RNF40, HIF1A, SRSF1, DNMBP, SON, NAMPT, KCTD12, MGAT4A, ZMYND8,
GCSH, SLC35B3, ATP5F1D, ARHGEF1, GRAMD1C, WDR33, APOD, METTL14, EPS15L1, PELP1, H2AC8, MAP1LC3B, RAD50, CASK, EIF2S2, CASZ1, CTSF, TLCD5, RGL2, LPA, TRPV1, SF3A1, MAP2, CETN2, MIB1,
SENP1, STX8, CTNND1, ADK, CHD1, FXR1, DENND1A, CHCHD10, COL6A6, GYS2, MANF, PSMD12, RNF10, APBA3, ALDH1A1, GTF3C2, COL6A2, ALAS2, SERPINA1, TAGAP, NIPBL, DAPK1, TST, EPB41, MACO1,
INSR, FLAD1, FRK, BRD8, TCF7, CCDC51, ZZEF1, NAGA, SCG5, RRP1, PRPSAP1, TMCO6, DENND1C, SH3BP2, ARK2C, PSG6, MAST2, TAF7, DGKG, FBLN1, SLC35B4, CTPS2, WDR11, USP32, AGTR2,
PRPF6, ARMCX3, SMC1A, FNBP1L, ATP5F1C, NFKB2, CACFD1, FGFR1OP2, MYBPC1, SRFBP1, HLA-B, MINDY1, TPD52L2, NOP58, PYM1, PLXNB2, CHST7, TMTC1, PHACTR4, APLP2, ABI3BP, MYCT1, TMT1B, ALDOB, PPP4R3A,
SEPTIN8, SMG8, PTPN23, PSMC6, SREK1, APOL1, DOCK2, GLRX3, TMLHE, SLC25A21, SLC25A22, RRP36, RBP1, NAA10, MCM2, CYB5B, FBXW9, PARP12, NSMCE3, UBR1, FKBP10, GREM1, BMP1, NOSIP, SHROOM1,
PFAS, ALDH18A1, ITGB3, YWHAB, TUSC2, EEF1A1, AGTR1, TMED6, TXNRD2, DYSF, AP1S1, LMAN2, TNK1, MLL4_HUMAN, GSN, CDC42EP1, CHP1, SIRPA, SIPA1, RNF31, AP2A2, SH2D3C, CTNNA1, DCPS, LYRM4,
SLC25A5, PTCD3, AGXT2, FTCD, SNRPD1, RBBP4, STT3B, PSMC1, ATXN10, PATJ, AFAP1L2, MYO18A, DNAJB1, FIGNL1, CCBE1, SMPDL3A, OSBPL9, PHKA2, PKP4, NFAT5, LPXN, MAPT, PAICS, AP1M1, AMY2A,
ZBTB44, PDE4DIP, CCDC91, SRPK2, FUS, AASDH, PPFIBP1, NAPA, TRIM41, RCSD1, SRSF2, GIT1, MAP4K4, GCK, ABCB11, ZNRF2, GMEB2, TSPAN17, PLSCR1, RPS6, HACD3, PNKP, RC3H1, NKTR, PACS2,
CYP4X1, IBA57, TRIM47, TNRC18, RUNX1T1, SEMA4C, KRT76, SORD, CHGB, SRPX, COQ9, MICOS13, GCDH, POLR1G, TAF3, SGSH, ENG, NUDT6, PLEKHB2, MRAS, SUPT7L, SLC71A2, YWHAG, LYST, ABCG2,
NMRK1, NEFH, FURIN, HAMP, RIDA, WDR83OS, PRPSAP2, PCCA, FADS1, SRPRA, NUDT2, COPS2, RUFY1, BLOC1S6, MMP28, TMPRSS2, ZNF623, PLD3, CECR2, ASB15, PDK3, TBXAS1, SNX15, S100A8, CHMP1B,
ANKRD11, GLTPD2, ZBTB5, NUP88, PAF1, GGA3, POFUT4, ZNF800, CERS6, ZC3H14, GFM1, SLC26A1, FLII, MARCHF5, UBQLN4, HSD17B10, KIF12, NUP188, CYP2C8, EDC3, BNIP3, AASS, ALDH1A3, MTHFD2, TBXA2R,
CLASRP, NGEF, GSTA4, MYH11, VPS16, COL3A1, TOPORS, GFER, TYRP1, HIBADH, ATF6, TBX2, GPR180, UBR5, HSD17B4, NNMT, APMAP, IL6ST, PARP1, NUDT16, ARSB, SCAF1, TOR1AIP2, OAT, NCKIPSD,
RER1, NUFIP1, FMO3, GC, SUOX, AQP12A, EP300, NME6, SYBU, PGS1, RHAG, APOBEC3F, RPS13, SUB1, DDX46, RASAL2, TDP1, CAMK1, PRPH, PTS, SPPL2A, PDK1, NXN, CPSF1, SLC4A7,
PEG3, WASF2, MYH10, G3BP2, ARHGDIB, HNF1A, GMFB, ART5, NPC1, BCAM, ARRB2, EBAG9, ITGA6, EXOC3L4, SDHA, PLCD1, SAT2, ADAMTS20, CANT1, RIMKLA, ZNF230, PTPN3, SCAF11, CTTN, KLKB1,
NSRP1, GLOD4, ATP4B, CPQ, TOMM34, EVI5, NFKBIB, DLD, ZPBP, PCYT1A, NDUFS8, ARF6, STEAP4, PHC3, MAT2B, ATP5MC2, SNRPA, FBP1, LUC7L3, CXCL6, PLCB2, C2CD2, GOLGB1, ALG5, ILF3,
RASAL3, TOR3A, TACC2, CYP4F12, NFIB, CD276, PGD, CMBL, ATP6V1C1, CEP131, PPA1, ITGB4, LAMB1, UQCRQ, GPR15, PROX1, DDC, PPP1CC, ERCC3, ZNF318, DCAF6, RPL8, EIF4A1, PWP1, B3GAT3,
SNX2, POLR2B, RILP, KLF3, MAP3K2, BCL2L2-PABPN1, GLYAT, ACP2, ADD3, TFPI, S100A6, PNPLA7, VIM, HGSNAT, AGPS, COX17, RGS5, DIXDC1, NASP, DECR1, AMFR, CES1, WBP4, PLEKHG5, KMT2D,
MAP3K7, GCN1, SLC16A1, CYP39A1, EMSY, PPM1A, ZNF281, XRCC4, NAA20, PTMS, STK17A, CHSY3, HCAR2, LHPP, VPS13D, DNAJC5, NDUA7_HUMAN, ARPC3, TMEM119, CAMSAP3, ZBTB2, KANK1, VNN1, SYNPO, ANXA8L1,
VTN, TAF1, KCTD18, EPHX1, MTOR, GLA, ACSS3, EEF1G, PERP, APBB1IP, SIL1, ANGPTL3, FDXR, GSTT1, IFIT3, LTBR, ATG7, HYOU1, BANP, ELOVL5, MRPS27, KPNA3, TRAK2, METTL8, RAB11FIP1,
NDUFA1, ELP6, RBM33, TDRKH, PGM1, PITPNM1, CD36, SCML4, FRS2, TBC1D17, CAPN5, VPS13C, G6PC1, DNAH10, FHL3, USP40, RELL1, MDP1, PKM, UBN2, AKR7A3, GLS2, ALG14, CD69, SUPT6H,
CISD1, FMO4, IRS2, WDR5, RPN1, KIAA1191, RPL39, TMEM176B, TRIM38, HSPA14, SLC25A13, AKAP1, ZBTB48, ARHGAP4, HEBP1, SLC9A1, ITPR2, CCNK, SERPINC1, RBM10, CFH, VNN3P, ADH6, KCNN4, ARHGAP29,
PGAP6, TFCP2, CRACR2B, DFFB, STAMBP, DLST, BTF3, HINT2, ITGB2, BCAS4, DYRK1A, PITPNC1, RPL34, SPP1, HSPD1, PPP2R1B, RNF121, SLC27A3, HUS1B, SMAD3, RRAS, MAF1, CPEB3, CTSH, F13B,
ARHGEF28, RBM5, FOLH1, CLYBL, SLC15A3, RPS21, H4C4, HSPB6, AFF4, IL18, ATP7B, CLTB, SLC3A2, LCN2, ACACA, ZNF687, MCTP2, CCL2, MOV10, AKAP12, GGT2P, GSS, PPIP5K1, PYCARD, CDC42BPB,
TARBP2, ADGRA2, PARP4, DPP3, PNISR, PAFAH1B1, RHBDD1, BMS1, ENAH, FIS1, SMARCA5, PNKD, VCAN, ATP5PD, KLC1, DPYSL2, PSMD4, RPL10A, CCNH, DENND2C, HSD17B2, NENF, ZC3HC1, TNIK, STOX1,
RAN, MYLK, MTMR4, EIF2AK3, MTMR14, MARCHF7, MIF, VPS26A, TPM3, PFKL, CTBP2, TGM2, RNF11, COLEC11, SYNE1, STEAP3, RSL1D1, RPS27L, LILRB4, ME2, KIAA1217, DEAF1, GPKOW, PNLIPRP1, TMCC1,
EIF3E, SDCBP, CD5, USP15, CCDC92, ADSS2, CLEC4G, PPAN, PREB, FBXO7, FCN2, CAPN1, PARP14, UBA7, OSBPL8, RAB24, PDIA4, SETD1B, JPT1, CD302, MMP23B, AP3D1, TNC, FCHO2, SPECC1,
NCK1, NPY1R, HS3ST3A1, VILL, TTC1, NAT1, PHB1, HGD, IGF1, PITX1, ATF7IP, H4C14, ATRN, RRP7A, MMACHC, USO1, CERS4, BIRC6, GFM2, NT5C3B, ZNHIT6, ODR4, MNMIP1, SEC11A, TXN,
ACOX1, C9, RPN2, CYCS, SLC4A4, GSTK1, HS1BP3, ARHGAP18, FBLN5, PIGR, KAT7, AMER1, RBBP7, ITSN1, BCAR3, GNPTAB, MTFR1L, TK2, LAS1L, PPP1R3G, DPM2, EAF1, CD74, LCP2, SESN2,
POGZ, PHF12, AP3S1, NECTIN4, MSRA, COL6A3, PPP2R5A, PPIH, SULT2A1, HADHA, OSTF1, SHTN1, SYVN1, NIBAN2, RPS3A, ITGA5, GLB1, MAPKAPK5, BCOR, PPARA, PUS1, ACSM1, EARS2, GRAP2, FGD2,
KLF13, SOX5, MPHOSPH6, ABCG8, MYORG, OGFR, STIP1, DCP2, IKZF1, ALDH1L1, CEP43, EDEM3, CCL15, PRUNE2, UBN1, DGCR6, MAPK12, SRA1, FAT1, DBN1, SSH3, SMARCA1, WDR24, TADA2B, BBOX1,
PFN1, COBL, OFD1, S100A11, ACTR2, DIP2C, PI4KB, DHRS9, PLOD1, ZNF385B, RPA1, EPHX2, SMIM3, KHK, WDR44, LDHD, ERMAP, GCM1, MPHOSPH10, PMM2, PURA, TRIOBP, ICAM1, FKBP2, ESAM,
SRXN1, EPC2, PADI2, H2AC4, TSLIG2, LRRFIP1, ITGAV, ERBB2, ALDOA, RBM27, SELENOH, F8A3, ERGIC2, PRDX2, HDGF, PPIG, TMED2, RNF5, RABGEF1, SYDE1, HSD17B11, NEK1, MGAT1, LMAN2L, CNIH1,
RBSN, UQCRC2, SF3A3, MAST4, MXRA8, CFI, IGFBP3, PIP4P2, KRT1, PITPNM3, PLTP, LMAN1, POLR3E, TGFB1I1, GAS2, SNTB2, GGCX, FKBP4, KRT16, SUSD2, SLC29A2, GORASP2, NEIL2, CDK18, ADAMTS13,
CORO1C, PRRG4, PSMA3, TLK2, BCL2L2, GRN, ZC3H15, TBC1D23, SOD1, ZNF17, ZNF414, SNU13, IL1RAP, TASOR, MMRN1, TMPO, CLU, C4BPB, MRC1, COPG1, PAWR, NOS1AP, HNF1B, ITIH1, TCTN1,
TSC22D4, ENOSF1, GLCE, TMED10, CCDC9, EPS15, SCN7A, GLUL, ZNF567, DCD, DOCK7, PCBP1, C8A, TUBGCP2, HGS, NCAM1, APOBEC3D, SUMF1, PAPOLA, ZBTB21, OSBPL3, SCFD1, STRAP, CA5A, ERF,
CLUH, HSD17B6, DBP, ALDOC, MYB, GLG1, SCML1, WAC, NEK3, CD163L1, SSR4, AOAH, SELENOP, PIAS1, AP3B1, DMGDH, SLC22A1, IDH2, SF3B2, TMEM63B, YPEL3, TSC22D2, PPIA, REEP4, FHIP1B,
EIF2B4, COPB1, CPB2, SH3D19, RPL30, OMA1, RNF170, KIF13A, DMD, TMEM131, EDAR, POGLUT3, PGLYRP2, SLC51A, NR3C1, PEX19, ANK3, KRT8, ZC3H7B, ASXL2, HBB, DCAF11, XIRP1, BNIP3L, PRRC2B,
COX5B, PYGL, MFN2, DCAF5, GIPC2, TAGLN2, FRMD4A, CAPG, SYNM, RGS10, CLEC3B, PLA2G6, MSX2, GJC3, PLPP3, PCYOX1, INPP1, NCOA2, EHMT1, ACADM, HOXB7, PRDX5, PILRA, SUMF2, MED21,
AIFM1, GNG5, SNRPC, BCAP31, KNG1, AGRN, PRKACA, NAPG, OTUD7B, SVIL, SAXO6, AQP9, RPL21, MAST3, ALB, PROS1, APOA1, NANS, ARHGAP23, ACAA1, FABP4, PEX11A, PCCB, RBM7, PXN,
SLC20A2, FTSJ3, DDX54, CD47, SHMT2, TPMT, KCTD7, CAPZA1, SET, SNX18, EDC4, ASL, TMEM259, TNIP1, TM4SF5, MYL12B, SYT12, F9, S100A4, SLC35A1, COL12A1, SHC1, MPO, SEC24A, SECTM1,
ITPKC, GPX1, CRIP2, ASAP1, MTMR9, DYNLL1, SDC1, PALS1, NFU1, TBC1D1, CITED2, ILF2, PRKCZ, MYO7A, FOLR2, PRPS1, ADRA1A, NDUFV2, SCCPDH, AFTPH, LIMCH1, THBS1, RPS26, CAPZA2, DTD1,
PRPF38A, XPO1, PIEZO1, ARID5B, OLA1, ZNF830, TALDO1, DENND2B, HSF1, POFUT1, ARHGEF6, APOE, OSBPL11, GPR39, FAM234B, LRRC59, PTPRJ, TMEM63A, RNASE2, SLC2A4RG, APOL3, EVL, UBR7, GGT1, PIPOX,
PXDN, ISOC1, GLE1, CBX5, COMMD7, FN1, SNAP29, INPP5F, IPO7, JPT2, ESYT2, ANGPTL4, HNRNPL, CDADC1, TMEM14B, COL4A2, POLM, AUTS2, SCML2, CRLF3, CEP128, RPL5, PPA2, MAP4K2, CCNDBP1,
CLEC4M, HNF4G, ETFDH, USP28, SPEN, PSMD14, CNOT2, SLC9B2, SPHK2, PHYH, PRKDC, B4GALT1, NAP1L4, CMTR1, CLIC2, CAND1, RANBP3, AFM, PGRMC1, FKBP11, LYN, SMARCC2, SH3BP1, FEZ2, APOA2,
HSP90AA1, SORBS2, ITSN2, SCRN2, CTSZ, IFIT5, EBP, ZNF385A, DDX21, FDFT1, TMEM204, TRAFD1, PDLIM2, ARHGEF19, SIGMAR1, SEC62, NAV2, HSD17B12, UFM1, QDPR, EIF2A, SKP1, PLCE1, OGDH, UGT2B15,
SLC27A5, KDM2A, LTBP1, BIRC3, PHLDB1, SIGIRR, ATP2B1, SCNM1, GAK, SEC24D, GSTM1, HABP2, JCAD, ACADVL, MT1E, SEC16B, DEPDC1B, ELP2, UBXN1, ITGB1, ANO1, FGG, ACO1, NDUFB10, SCAP,
LITAF, RALY, TEK, ANAPC1, TMEM9B, SUN2, AP4E1, GOLGA2, MCF2L2, NDUFA12, ADNP, CCDC25, AKAP17A, CYP2C18, PFKP, ADAM10, ATPAF2, PDLIM4, ARF4, CDC42BPA, CCT4, DPF2, SHPK, BRD3, ANGPTL6,
VDAC2, VIPR1, FOXK1, NECTIN1, CTNNBL1, ATP5PF, COPS4, USF2, VRK2, CLEC14A, USP20, TMX3, CCL3L3, WDR81, PTGIR, SLU7, THY1, AZGP1, DPYSL3, MBL2, MRI1, UBXN6, GNAI3, GLRX, STK4,
ADCY6, SYNE2, EVA1B, RANBP10, AS3MT, DCAKD, ZBED1, VPS72, IFNAR1, NUMB, CLCN7, FKBP8, SAA4, DNASE2, NDRG2, PEX5, GTF2H2C, REG3A, YWHAE, BCL2A1, CLPS, CD109, RALBP1, KLHDC7A, PAK4,
TSPAN4, CARMIL1, SLC7A2, SLC31A1, CCL15-CCL14, COX6B1, GLO1, PLIN2, RICTOR, PAXX, ABCC6, FYRD1, SLC16A5, CDC42EP2, CYLD, ST3GAL6, TANK, CLPX, COX5A, LPP, RNF115, EIF2B1, RTCB, CTSB, NDUFA9,
RECQL, HINT1, GPAT3, DCP1B, TCF12, S100A9, PRXL2A, RNF122, NES, MNAT1, FOXL2, CEBPZ, ANKRD13A, HBP1, GYS1, GTSE1, ICA1, RCC1, SSH2, RNF20, CEP63, SSR1, TNFSF14, PNPO, PGBD1,
PDHX, ACAD11, AGAP3, MRPL44, SUCLA2, H4C15, PGC, DGLUCY, POU5F1B, MZT2A, PACS1, AKAP13, ADAMTS5, ZNF787, FGB, CPSF7, APPL1, TSPAN5, PTK7, HAAO, IQGAP1, DICER1, RPP14, PMM1, TJP2,
MYL1, GMIP, RASA3, CD151, FYTTD1, CAT, PRSS3, PSMF1, AURKAIP1, EGFR, PRSS22, PCDHGC3, SARDH, ELMO1, ZNF621, BST1, VWA8, CDCA7, NAA30, ERMP1, MTHFR, OCIAD2, NUP58, MEPCE, SAR1A,
PSMD5, SYNJ1, ZDHHC5, PTPRZ1, TJAP1, NFATC2, FITM1, LMNB1, PCMT1, LGALS9C, MPV17, RPS25, ELOB, CCNL2, EIF4ENIF1, PPP1R1A, ATM, HMGA1, ADCY9, THRAP3, RBM14-RBM4, NDUFV3, ZDHHC1, PCNT, DIS3L2,
ALKBH5, GTPBP1, TIMP3, RBFOX2, CCNL1, SERF2, TP53RK, TJP3, INTS1, TRAP1, MTUS2, MYO9B, HGFAC, PSD4, DNPH1, IFI16, DUSP19, AGAP1, ZC3H7A, DYNLL2, NNT, FUT5, USP39, BPGM, AFG2A,
CFAP410, RFTN1, ISG15, BMP2K, FST, DDRGK1, CZIB, SP100, PATL1, YWHAH, YWHAZ, GCLM, SUCLG1, DDX51, TSFM, ESD, GRHPR, TMED9, MTARC2, CTDSPL, DCPH1, SRCAP, AARS1, ADSL, RAB11FIP5,
IRF2BP2, DHCR7, PLA2G15, BDH1, GOLGA8A, ASGR2, UTP18, CLTC, ACTB, SLCO1B1, MARK3, ZYX, VAT1, PC, SORBS3, DMTN, CXCL12, LAMA1, MAP3K11, CDC42, LPAR1, ADGRA3, PQBP1, CDC40, TOX4,
RHOT1, VRK3, E2F4, PLXND1, PHB2, B4DMQ9_HUMAN, COQ7, WDR1, PNCK, TTR, CSMD3, SMG1, IKBIP, TRPV2, ANXA11, TADA3, TATDN3, BRD9, ERBB3, DBT, CUL4B, SSUH2, PRKD2, SLC6A13, UBR4,
AAMP, ATXN2, SAAL1, POLR2F, MFF, HDAC10, ZNF22, HIC1, DAZAP1, ADIPOR2, PLOD2, DSC2, EIF3C, ZNF652, TNKS2, TSPAN8, WDR26, DAAM1, DSG2, GRIPAP1, MRM3, LRRC8A, GPSM3, BID, SRSF9,
DHRS3, SLC50A1, TNFRSF10C, KPNA5, JOSD1, TGFBR2, TMPRSS9, ATP6V1E1, ALS2, REG1A, ZNF417, HACL2, RAB3GAP1, TASOR2, ACSL3, PPM1G, HSPA12B, CADM1, IRF3, CBFA2T3, ANK2, RDX, ZNF408, FNDC3A, ARHGAP45

Identifier: BTO:0000345
Parent terms: is a endocrine gland
Child terms with annotated genes: liver (4841); pancreas (817)
